# skeletal muscle

Organism: Mus musculus
Source: Enrichr library Mouse Gene Atlas
Set type: genes expressed above or below average in a tissue or tissue sample
Resource: http://biogps.org/downloads/

Genes (710):
1110002E22Rik, 1810014B01Rik, 2310001K24Rik, 2310002L09Rik, 2310014F06Rik, 2310015D24Rik, 2310015K22Rik, 2310022A10Rik, 2310040G07Rik, 2310040G24Rik, 2310045N14Rik, 2310065F04Rik, 2410017I17Rik, 2900005I04Rik, 3000002C10Rik, 3300002P13Rik, 4833406M21Rik, 4930453N24Rik, 4930513N20Rik, 4930521G14Rik, 4930573G07Rik, 4930579H20Rik, 4931432P07Rik, 4933404K13Rik, 4933412A08Rik,
4933416A02Rik, 4933433N18Rik, 5730455P16Rik, 6030439D06Rik, 6230400D17Rik, 6330562C20Rik, 6430571L13Rik, 9230112D13Rik, A230107O07Rik, A730009E18Rik, A830052D11Rik, A930018M24Rik, Aamdc, Abcb7, Abcc9, Abra, Acp7, Acta1, Actc1, Actn3, Acyp2, Adcy9, Adipor1, Adss1, Agl,
Ahnak, AI314180, AI316807, AI426330, AI452195, AI464131, Aimp2, Airn, Ak1, Akt2, Aldoa, Alkbh5, Alpk3, Amd1, Amigo1, Amotl1, Ampd1, Anapc5, Angptl7, Ank1, Ankrd23, Ankrd40, Ankrd9, Ap1s2, Ap4s1,
Apba3, Apobec2, Apoo, Arfgap2, Arfgef1, Arih1, Armc8, Arrdc2, Art1, Asb10, Asb11, Asb12, Asb14, Asb15, Asb2, Asb5, Asb8, Asph, Atcayos, Atg4d, Atg9a, Atl2, Atp2a1, Atp5po, Atpaf1,
AU022252, AW061147, B330016D10Rik, B3galnt2, B430105A11Rik, BC004004, BC023105, BC024814, BC046331, BC062258, Bcl6, Bin1, Bltp2, Bod1, Bola3, Bpnt2, C2cd2, C530025M09Rik, C79601, C80406, Cacna1s, Cacna2d1, Cacnb1, Cacng1, Cacng6,
Cand2, Cap2, Capn3, Carm1, Carnmt1, Casq1, Cav3, Cavin4, Ccdc146, Ccdc43, Ccdc6, Ccdc9, Ccdc91, Ccng1, Cdc34, Cdc73, Cdh13, Cdkal1, Cfl2, Cgrrf1, Chchd1, Chchd10, Chchd3, Cib2, Cilp,
Cisd1, Ckm, Ckmt2, Clcn1, Clec16a, Clip1, Cmya5, Cnksr1, Cobl, Col22a1, Coq10a, Coq5, Coq9, Coro6, Cox11, Cox6a2, Cox8b, Crat, Crhr2, Csde1, Ctdnep1, Cuedc1, Cul3, Cul5, Cyb5d2,
CYHR1, D530014G21Rik, D7Ertd183e, D7Ertd1e, D830036C21Rik, D830039M14Rik, D930003E18Rik, Dcaf5, Dcaf6, Dcaf8, Dcun1d2, Ddit4l, Ddo, Dennd4b, Des, Dhrs7c, Dmd, Dnajb5, Dnajc21, Dnajc28, Dnhd1, Dph3, Drap1, Dtna, DUSP13,
Dvl1, Dym, Dyrk1a, Dysf, E130006N16RIK, E2f6, Ecsit, Eef1a2, Eepd1, Egflam, Egln1, Ehbp1l1, Eif1ax, Eif3j1, Eloa, Endog, Eno3, Epm2a, Epn2, Exoc3l2, Exoc7, Extl1, Eya4, Fam174a, Fam53a,
Fancc, Fastk, Fbxl17, Fbxo31, Fbxo32, Fem1a, Fgf6, Fhip1a, Fhod1, Filip1, Fitm1, Fkrp, Flnc, Foxn3, Fsd2, Fundc2, Fxr1, Fxyd1, Fyco1, Fzd9, G3bp1, Gadl1, Ganc, Gatc, Gcnt2,
Gfm1, Gfm2, Gid4, Cycs, Gm10762, Gmpr, Golga4, Gpc1, Gpcpd1, Gpd2, Gpi1, Gpt2, Gyg1, Gys1, H4c8, Hacd1, Herpud2, Hhatl, Hif1an, Hipk3, Hjv, Homer1, Hook3, Hoxc10, Hoxc9,
Hrc, Hspb2, Hspb3, Hspb6, Hspb8, Htra4, Ibtk, Ide, Idh3a, Iftap, Iigp1b, Ilrun, Ipo13, Irs1, Itgb1bp2, Jmy, Jph1, Jph2, Jsrp1, Kansl1l, Kbtbd12, Kbtbd13, Kcmf1, Kcna7, Kcnc1,
Kcnc4, Kcng4, Kcnj12, Kcnn1, Kctd15, Kctd7, Kera, Kif13a, Kif16b, Kif1b, Kif1c, Klf9, Klhdc1, Klhdc2, Klhl21, Klhl30, Klhl40, Klhl41, Klhl8, Kpna1, Ksr1, Ktn1, Ky, Lbx1, Ldb3,
Ldha, Tbx1, Lmod3, LOC100503307, LOC100504883, Lpin1, Lppos, Lrp2bp, Lrrc20, Lrrc38, Lrrc39, Lrrfip1, Lrrfip2, Lsm12, Macrod1, Macrod2, Maf, Mafb, Magix, Malsu1, Mamstr, Maneal, Map2k2, Map2k3, Map2k6,
Map2k7, Map3k20, Map3k4, Map4, Mapda, Mapk12, Mapkapk5, Mast2, Mast4, Me3, Med25, Mef2c, Metap2, Mettl21e, Mfn1, Mfn2, Mief2, Mims1, Mkks, Mkrn2, Mlf1, Mlip, Mllt3, Mmab, Mospd1,
Mrln, Mrpl42, Mrpl51, Mrps21, Mrps28, Msrb3, Mss51, Mtfr1l, Mtln, Mtres1, Myadml2, Mybpc1, Mybpc2, Mybph, Myf6, Myh1, Myh4, Myl1, Mylk2, Mylk4, Mylpf, Myo18a, Myom1, Myom2, Myot,
Myoz1, Myoz3, Mypn, Naa50, Narf, Ndrg2, Ndufa12, Ndufaf1, Ndufaf5, Ndufaf6, Ndufb2, Ndufc1, Ndufs2, Ndufs4, Ndufs7, Neb, Nek9, Neurl1a, Neurl2, Nexn, Nfic, Nfs1, Nipsnap2, Nmnat1, Nmrk2,
Nol3, Nr1d1, Nrap, Nt5dc3, Ntf5, Ntmt2, Nudt6, Nutf2, Obscn, Obsl1, Ofa, Opa3, Or13c7, Or51e1, Orai1, Osgepl1, Otp, Oxsr1, P2rx6, Pabpc4, Pacsin3, Park7, Parp3, Pbxip1, Pde1a,
Pde4dip, Pdf, Pdhx, Pdk2, Pdlim3, Pdlim5, Pdlim7, Pdpr, Pdss2, Pdzrn3, Perm1, Pfkfb1, Pfkfb4, Pfkm, Pgam2, Pgm2, Pgp, Phka1, Phkb, Phkg1, Phtf2, Pias2, Pigp, Pink1, Pitpnc1,
Pkdcc, Pkia, Pla2g1b, Pla2g4e, Pla2r1, Plaat1, Plcd4, Plec, Plet1os, Plpp7, Pmpca, Polr2e, Popdc1, Ppm1a, Ppm1l, Ppp1r12b, Ppp1r14c, Ppp1r27, Ppp1r3a, Ppp1r3c, Ppp2r3a, Prdm11, Prkaa2, Prkab2, Prkag3,
Prkar2a, Prob1, Prpf4, Prr29, Prune1, Prxl2b, Psmd6, Psme4, Pstk, Ptp4a2, Ptp4a3, Pvalb, Pygm, Qser1, Rab10, Rab12, Rad23a, Rbfox1, Rbm24, Rcan1, Rd3, Rdh14, Recql5, Reep3, Rhot2,
Rilp, Rilpl1, Rmdn1, Rnf11, Rnf123, Rorc, Rpl3l, Rragd, Rtn2, Rwdd1, Ryr1, Sac3d1, Sar1b, Scn1b, Scn4a, Scrn3, Sdha, Sdhaf3, Sdr39u1, Sec14l5, Sema6c, Setd7, Sgca, Sgcb, Sgcd,
Sgcg, Sh3bgr, Sh3glb1, Shisa2, Shisa4, Slc15a5, Slc16a10, Slc25a12, Slc25a25, Slc25a4, Slc2a4, Slc37a4, Slc41a3, Smad3, Smarcd3, Smco1, Smim10l1, Smim20, Smim26, Smox, Smpx, Sms, Smtnl2, Smyd1, Smyd2,
Snapin, Snta1, Sox6, Spaar, Spast, Speg, Spock3, Spop, Spryd4, Srf, Srl, Ss18l1, Ss18l2, St3gal3, St3gal6, Stac3, Stat5b, Stim1, Stk40, Ston2, Stradb, Strn3, Stxbp4, Styx, Styxl2,
Sync, Synm, Synpo2, Synpo2l, Sypl2, Tacc2, Tagln2, Tars3, Tatdn1, Tbx15, Tcap, Tcea3, Tceal7, Terf2ip, Tfb2m, Thap12, Thap3, Thbs4, Tigar, Timm23, Tmcc1, Tmem109, Tmem126a, Tmem161a, Tmem182,
Tmem186, Tmem38a, Tmem38b, Tmem52, Tmem70, Tmem94, Tmod1, Tmod4, Tmtc1, Tnnc2, Tnni2, Tnnt3, Tob1, Tpbgl, Tpi1, Tpm1, Tpm2, Trak1, Trdn, Trim54, Trim63, Trip10, Trp53inp2, Trpt1, Ttc32,
Ttn, Tuba4a, Tuba8, Txlnb, Uaca, Ubac1, Ubc, Ube2b, Ube2d-ps, Ube2d1, Ube2g1, Ube3b, Ubox5, Ubr3, Ubxn2a, Ucn2, Ucp3, Ufsp1, Ugp2, Ulk2, Unc45b, Uqcc1, Uqcc2, Uqcr10, Usp13,
Usp15, Usp2, Usp47, Uts2r, Vcan, Vdac1, Vdac3, Vezf1, Vgll2, Vldlr, Vps37a, Wdtc1, Wfdc1, Wnk2, Wwp1, Ybey, Ybx3, Zbtb17, Zbtb44, Zbtb47, Zfand3, Zfand5, Zfp106, Zfp3, Zfp358,
Zfp652, Zfp689, Zfp768, Zfp770, Zfp777, Zfp91, Zhx2, Zranb1, Zswim7, Zswim9
